# Notch binding (GO:0005112)

Organism: Caenorhabditis elegans
Source: WormEnrichr library Coexpression Predicted GO Molecular Function 2018
Set type: genes predicted for the term from their co-expression with genes already linked to it

Genes (183):
nhx-4, gon-2, ZC190.4, pfn-2, T06A4.3, mbl-1, tsp-14, dnbp-1, gon-1, C14B9.2, calu-1, catp-3, dapk-1, ctsa-1.1, tdo-2, T10H10.2, haf-4, F49E10.2, mxl-3, Y16B4A.2, elo-3, mlt-11, gcp-2.1, pek-1, dpy-11,
F22E12.1, ges-1, ptc-3, par-1, acr-6, mef-2, grd-2, srf-3, nhx-8, pcp-3, B0303.11, bar-1, asb-2, dnpp-1, glt-1, AC3.5, bli-3, F47E1.2, got-1.2, tra-1, tba-4, Y32F6B.1, vhp-1, pezo-1, C14H10.3,
rol-3, K02G10.5, let-268, R07E3.1, lin-17, egl-15, hif-1, myrf-1, cas-1, Y116F11A.1, phy-2, afmd-2, str-204, kin-20, acn-1, famk-1, cpt-4, mrp-1, daf-9, zipt-2.1, tpa-1, zmp-2, lit-1, ugt-6, unc-105,
lgc-21, dcar-1, zipt-7.2, zip-9, F47B7.2, swt-3, pdi-2, tub-2, emb-8, swt-1, pde-6, sma-5, mboa-1, Y47G6A.19, cbs-1, nipi-3, msi-1, daf-12, npr-14, Y62E10A.13, C38H2.2, klp-4, ctsa-2, alh-3, T05E7.1,
tba-8, str-208, tps-1, cpz-2, acox-1.2, F35H10.10, slc-36.2, acox-1.4, pept-3, ugt-58, pan-1, fshr-1, Y73E7A.8, vglu-2, cpna-1, eat-17, pgp-3, unc-82, ketn-1, catp-1, dhcr-24, abt-4, R11F4.1, nhx-9, mrp-3,
lrp-1, sea-2, sca-1, ugt-65, grh-1, F13D11.4, nas-37, unc-49, kpc-1, T04B8.5, dnj-7, bus-4, prk-2, T12E12.6, myrf-2, mnk-1, mca-1, yap-1, Y65B4A.2, F19C7.2, unc-78, nhr-85, acox-1.6, ugt-25, nhl-1,
ugt-21, eef-1A.2, zipt-13, kcc-1, tbc-14, tps-2, lat-2, unc-54, kgb-2, C18B2.4, hyl-2, ugt-1, hmit-1.3, haf-9, uggt-1, apy-1, eps-8, unc-53, nep-2, K02F3.2, blmp-1, mlk-1, sdha-1, dpy-18, suro-1,
Y39G8B.1, lin-29, alh-7, lin-12, F54D1.6, lin-42, dhs-3, moe-3
